Organism: Homo sapiens
Source: Human Phenotype Ontology gene annotations

Genes with this phenotype in their diseases (4):
- DMP1 (dentin matrix acidic phosphoprotein 1): Autosomal recessive hypophosphatemic rickets (ORPHA:289176, very frequent)
- IARS1 (isoleucyl-tRNA synthetase 1): Growth delay-intellectual disability-hepatopathy syndrome (ORPHA:541423, occasional)
- ENPP1 (ectonucleotide pyrophosphatase/phosphodiesterase 1): Autosomal recessive hypophosphatemic rickets (ORPHA:289176, very frequent)
- CTNS (cystinosin, lysosomal cystine transporter): Infantile nephropathic cystinosis (ORPHA:411629, very frequent)

Genes in whose patients this phenotype was looked for and not seen (3):
- BNIP1 (BCL2 interacting protein 1): spondyloepiphyseal dysplasia, Holling type (OMIM:621345, 0/2)
- SAMD9 (sterile alpha motif domain containing 9): normophosphatemic familial tumoral calcinosis (OMIM:610455, 0/8)
- SLC13A1 (solute carrier family 13 member 1): hyposulfatemia with skeletal dysplasia (OMIM:621654, 0/1)

Further genes annotated to more specific terms (44):
- ALDH18A1 (aldehyde dehydrogenase 18 family member A1)
- AMACR (alpha-methylacyl-CoA racemase)
- CLCN5 (Cl-/H+ antiporter 5)
- CLDN16 (claudin 16)
- COL7A1 (collagen type VII alpha 1 chain)
- CYP27B1 (cytochrome P450 family 27 subfamily B member 1)
- CYP2R1 (cytochrome P450 family 2 subfamily R member 1)
- CYP3A4 (cytochrome P450 family 3 subfamily A member 4)
- DNAJC21 (DnaJ heat shock protein family (Hsp40) member C21)
- DZIP1L (DAZ interacting zinc finger protein 1 like)
- EFL1 (elongation factor like GTPase 1)
- ELN (elastin)
- FARSB (phenylalanyl-tRNA synthetase subunit beta)
- FBLN5 (fibulin 5)
- FGF23 (fibroblast growth factor 23)
- FOCAD (focadhesin)
- GALNT2 (polypeptide N-acetylgalactosaminyltransferase 2)
- GALNT3 (polypeptide N-acetylgalactosaminyltransferase 3)
- GALT (galactose-1-phosphate uridylyltransferase)
- GATA1 (GATA binding protein 1)
- GPR35 (G protein-coupled receptor 35)
- HLA-DQA1 (major histocompatibility complex, class II, DQ alpha 1)
- HLA-DQB1 (major histocompatibility complex, class II, DQ beta 1)
- KL (klotho)
- LRP5 (LDL receptor related protein 5)
- MMP1 (matrix metallopeptidase 1)
- MST1 (macrophage stimulating 1)
- MTTP (microsomal triglyceride transfer protein)
- OCRL (OCRL inositol polyphosphate-5-phosphatase)
- PKHD1 (PKHD1 ciliary IPT domain containing fibrocystin/polyductin)
- PTH1R (parathyroid hormone 1 receptor)
- RPL11 (ribosomal protein L11)
- RPS10 (ribosomal protein S10)
- SBDS (SBDS ribosome maturation factor)
- SEMA4D (semaphorin 4D)
- SLC10A1 (solute carrier family 10 member 1)
- SLC34A1 (solute carrier family 34 member 1)
- SLC34A3 (solute carrier family 34 member 3)
- SLC37A4 (solute carrier family 37 member 4)
- SLC51B (SLC51 subunit beta)
- TCF4 (transcription factor 4)
- UROS (uroporphyrinogen III synthase)
- VDR (vitamin D receptor)
- WAS (WASP actin nucleation promoting factor)

Phenotype: Abnormal circulating vitamin D concentration
Concentration of vitamin D or a vitamin D metabolite in the blood circulation outside of normal limits.
Identifier: HP:0100511
Synonyms: Abnormality of vitamin D metabolism
Parent terms: is a Abnormal circulating vitamin concentration
Child terms with annotated genes: Decreased circulating calcitriol concentration (7); Decreased circulating calcifediol concentration (3); Elevated circulating calcitriol concentration (6); Decreased circulating vitamin D concentration (33)
